# salivary gland inflammation

Organism: Mus musculus
Source: Mouse Genome Informatics, Mammalian Phenotype annotations of single-gene genotypes

local accumulation of fluid, plasma proteins, and leukocytes in one or more salivary glands

Genes whose perturbation gives this phenotype (35):
- Aire (autoimmune regulator): Aire<tm1Mmat>/Aire<tm1Mmat> PMID:15699112; Aire<tm1.1Doi>/Aire<tm1.1Doi> PMID:16172259; Aire<tm1Mand>/Aire<+> PMID:18414681; 3 more
- Ccl21a (C-C motif chemokine ligand 21 (serine)): plt/plt PMID:16473829
- Ccnt1 (cyclin T1): Ccnt1<Gt(RRR115)Byg>/Ccnt1<Gt(RRR115)Byg> PMID:17938200
- Ccr7 (C-C motif chemokine receptor 7): Ccr7<tm1Rfor>/Ccr7<tm1Rfor> PMID:16473829
- Clec4a2 (C-type lectin domain family 4, member a2): Clec4a2<tm1Yiw>/Clec4a2<tm1Yiw> PMID:18204462
- Ctla4 (cytotoxic T-lymphocyte-associated protein 4): Ctla4<tm1Shr>/Ctla4<tm1Shr> PMID:7584144
- Ctsb (cathepsin B): Ctsb<tm1Jde>/Ctsb<tm1Jde> PMID:19664906
- Ctsl (cathepsin L): Ctsl<tm1Cptr>/Ctsl<tm1Cptr> PMID:19664906
- Ctss (cathepsin S): Ctss<tm1Eae>/Ctss<tm1Eae> PMID:19664906
- Cyp19a1 (cytochrome P450, family 19, subfamily a, polypeptide 1): Cyp19a1<tm1Esi>/Cyp19a1<tm1Esi> PMID:15314222; Cyp19a1<tm1Sih>/Cyp19a1<tm1Sih> PMID:25447050
- E2f1 (E2F transcription factor 1): E2f1<tm1Meg>/E2f1<tm1Meg> PMID:15470032
- Fas (Fas cell surface death receptor): Fas<lpr>/Fas<lpr> PMID:8163351; Fas<lpr>/Fas<lpr> PMID:15265950; Fas<lpr>/Fas<lpr> PMID:1565490
- Fcgr2b (Fc receptor, IgG, low affinity IIb): Fcgr2b<tm1Ttk>/Fcgr2b<tm1Ttk> PMID:10981970
- Foxo3 (forkhead box O3): Foxo3<Gt(XAO26)Byg>/Foxo3<Gt(XAO26)Byg> PMID:15308101
- Foxp3 (forkhead box P3): Foxp3<sf>/Y PMID:17207605
- Id3 (inhibitor of DNA binding 3): Id3<tm1Zhu>/Id3<tm1Zhu> PMID:15485632
- Il12rb2 (interleukin 12 receptor, beta 2): Il12rb2<tm1Jm>/Il12rb2<tm1Jm> PMID:16081683
- Il2 (interleukin 2): Il2<tm1Hor>/Il2<tm1Hor> PMID:17207605
- Il2ra (interleukin 2 receptor, alpha chain): Il2ra<tm1Dw>/Il2ra<tm1Dw> PMID:17207605
- Il4 (interleukin 4): Il4<tm1Cgn>/Il4<tm1Cgn> PMID:16413168
- Lat (linker for activation of T cells): Lat<tm1.1Mal>/Lat<tm1.1Mal> PMID:29902238
- Mark2 (MAP/microtubule affinity regulating kinase 2): Mark2<tm1Hpw>/Mark2<tm1Hpw> PMID:11287624
- Mbd2 (methyl-CpG binding domain protein 2): Mbd2<tm1Bh>/Mbd2<tm1Bh> PMID:34420035
- Mtus1 (mitochondrial tumor suppressor 1): Mtus1<Gt(RRA048)Byg>/Mtus1<Gt(RRA048)Byg> PMID:22200760
- Pip4k2c (phosphatidylinositol-5-phosphate 4-kinase, type II, gamma): Pip4k2c<tm1b(KOMP)Wtsi>/Pip4k2c<tm1b(KOMP)Wtsi> PMID:27313209
- Polb (polymerase (DNA directed), beta): Polb<tm1.1Jbsw>/Polb<tm1.1Jbsw> PMID:24388753; Polb<tm1.1Jbsw>/Polb<+> PMID:24388753
- Prkdc (protein kinase, DNA activated, catalytic polypeptide): Prkdc<scid>/Prkdc<scid> PMID:7957574
- Ptpn6 (protein tyrosine phosphatase, non-receptor type 6): Ptpn6<m1Btlr>/Ptpn6<m1Btlr> PMID:18806225
- Relb (Relb proto-oncogene, NFKB subunit): Relb<tm1Brv>/Relb<tm1Brv> PMID:7834753
- Slc33a1 (solute carrier family 33 (acetyl-CoA transporter), member 1): Slc33a1<tm1.1Lpu>/Slc33a1<+> PMID:24828632
- Socs1 (suppressor of cytokine signaling 1): Socs1<tm2Wehi>/Socs1<tm2Wehi> PMID:11606785
- Tgfb1 (transforming growth factor, beta 1): Tgfb1<tm1N>/Tgfb1<tm1N> PMID:8421714; Tgfb1<tm1Doe>/Tgfb1<tm1Doe> PMID:1436033
- Tlr7 (toll-like receptor 7): Tlr7<em2Anu>/Tlr7<em2Anu> PMID:35477763
- Trex1 (three prime repair exonuclease 1): Trex1<tm1.1Fwpe>/Trex1<tm1.1Fwpe> PMID:25848017
- Xcl1 (chemokine (C motif) ligand 1): Xcl1<tm1.1Dnax>/Xcl1<tm1.1Dnax> PMID:21300913

Further genes annotated to more specific terms (1):
Traf3ip2

Identifier: MP:0001870
Synonyms: increased inflammatory response of the salivary glands; salivary gland adenitis; sialadenitis; sialitis; sialoadenitis
Parent terms: is a increased inflammatory response; is a abnormal salivary gland physiology
Child terms with annotated genes: submandibular gland inflammation (6); parotid gland inflammation (5); sublingual gland inflammation (1)
